Organism: Escherichia coli K-12
Source: Gene Ontology annotations
Aspect: molecular function
Evidence codes: EXP inferred from experiment; IBA biological aspect of ancestor; IDA direct assay; IEA electronic annotation; IMP mutant phenotype; NAS non-traceable author statement

Genes annotated directly (5):
- acrB (multidrug efflux pump RND permease AcrB): enables, IMP PMID:7651136; IBA
- acrZ (multidrug efflux pump accessory protein AcrZ): enables, IMP PMID:23010927; IEA
- emrE (multidrug/betaine/choline efflux transporter EmrE): enables, IDA PMID:1320256; IDA PMID:2185131
- mdtF (multidrug efflux pump RND permease MdtF): enables, IMP PMID:11914367; IBA
- mdtK (multidrug efflux pump MdtK): enables, IMP PMID:11566977; IDA PMID:18591276; IMP PMID:18591276; IMP PMID:9661020; 2 more

Genes annotated directly: enables, IBA (5):
acrD acrF cusA mdtB mdtC

Genes annotated directly: enables, IEA (7):
punC dinF emrK mdtN yeeO bcr emrA

Complexes and other annotated entities (7):
- MdtABC-TolC multidrug efflux transport complex: enables, NAS PMID:20038594
- AcrAB-TolC multidrug efflux transport complex: enables, IDA PMID:15155734
- EmrAB-TolC multidrug efflux transport system: enables, NAS PMID:17210767
- AcrAD-TolC multidrug efflux transport complex: enables, NAS PMID:15743938
- EmrE multidrug transporter complex: enables, IDA PMID:24448799
- EmrKY-TolC multidrug efflux transport system: enables, NAS PMID:12501312
- AcrEF-TolC multidrug efflux transport complex: enables, EXP PMID:10518736

Further genes annotated to more specific terms (9):
mdlB, sbmA, ydcO, mdlA, msbA, fepA, ompF, cirA, macB

GO term: xenobiotic transmembrane transporter activity
Enables the directed movement of a xenobiotic from one side of a membrane to the other. A xenobiotic is a compound foreign to the organism exposed to it. It may be synthesized by another organism (like ampicilin) or it can be a synthetic chemical.
Identifier: GO:0042910
Parent terms: is a transmembrane transporter activity
Child terms with annotated genes: ABC-type xenobiotic transporter activity (4); microcin transmembrane transporter activity (1); bacteriocin transmembrane transporter activity (3); benzoate transmembrane transporter activity (1)
